Saccharomyces cerevisiae Lalvin QA23: curated Gene Ontology annotations
Source: UniProt-GOA
Evidence codes: ISS sequence or structural similarity

signal peptidase activity (molecular function, GO:0009003)
- SEC11 (Signal peptidase complex catalytic subunit SEC11): enables, ISS

tetrahydrofolylpolyglutamate synthase activity (molecular function, GO:0004326)
- MET7 (Folylpolyglutamate synthase): enables, ISS

cytoplasm (cellular component, GO:0005737)
- MET7: located in, ISS
- TDA2 (Topoisomerase I damage affected protein 2): located in, ISS

endoplasmic reticulum membrane (cellular component, GO:0005789)
- SEC11: located in, ISS

mitochondrial inner membrane (cellular component, GO:0005743)
- MET7: located in, ISS

mitochondrial matrix (cellular component, GO:0005759)
- MET7: located in, ISS
